hyperosmotic response (GO:0006972)
Caenorhabditis elegans, WormEnrichr library GO Biological Process 2018

Set type: genes annotated to a Gene Ontology biological process

Genes (24):
- mps-1 (MiRP K channel accessory Subunit)
- dyf-11 (TRAF3-interacting protein 1)
- tiar-2 (RRM domain-containing protein)
- sol-1 (Suppressor of lurcher protein 1)
- odr-3 (Guanine nucleotide-binding protein alpha-17 subunit)
- pmk-1 (Mitogen-activated protein kinase pmk-1)
- sol-2 (CUB domain-containing protein)
- osm-9 (Ion transport domain-containing protein)
- kvs-1 (BTB domain-containing protein)
- rnp-9 (RRM domain-containing protein)
- jkk-1 (Dual specificity mitogen-activated protein kinase kinase jkk-1)
- eat-4 (Major facilitator superfamily (MFS) profile domain-containing protein;putative vesicular glutamate transporter eat-4)
- flp-1 (SQPNFLRF-amide)
- che-11 (WD_REPEATS_REGION domain-containing protein)
- tax-6 (Serine/threonine-protein phosphatase 2B catalytic subunit)
- gck-3 (Germinal center kinase 3)
- jnk-1 (Stress-activated protein kinase jnk-1)
- wnk-1 (Serine/threonine-protein kinase WNK)
- che-12 (Crescerin-like protein che-12)
- glr-1 (Glutamate receptor 1)
- lea-1 (Plant Late Embryo Abundant (LEA) related)
- tdp-1 (Tar DNA-binding protein homolog 1)
- grk-2 (G protein-coupled receptor kinase 2)
- gpdh-2 (Glycerol-3-phosphate dehydrogenase;putative glycerol-3-phosphate dehydrogenase 2)
